Gene set: grin2b
Organism: Homo sapiens
Source: Harmonizome dataset GeneRIF Biological Term Annotations
Set type: biological term
Association: gene-biological term associations from literature-supported statements describing functions of genes
Measurement: association by literature curation
glutamate receptor, ionotropic, N-methyl D-aspartate 2B. N-methyl-D-aspartate (NMDA) receptors are a class of ionotropic glutamate receptors. NMDA receptor channel has been shown to be involved in long-term potentiation, an activity-dependent increase in the efficiency of synaptic transmission thought to underlie certain kinds of memory and learning. NMDA receptor channels are heteromers composed of three different subunits: NR1 (GRIN1), NR2 (GRIN2A, GRIN2B, GRIN2C, or GRIN2D) and NR3 (GRIN3A or GRIN3B). The NR2 subunit acts as the agonist binding site for glutamate. This receptor is the predominant excitatory neurotransmitter receptor in the mammalian brain. [provided by RefSeq, Jul 2008] (NCBI Entrez Gene Database, 2904)

Genes (6):
GRM3, SLC1A1, GRIN1, GRIN2B, ODC1, DAOA
